Organism: Gallus gallus
Source: Gene Ontology annotations
Aspect: biological process
Evidence codes: IEA electronic annotation

Genes annotated directly (2):
- AHR1A (aryl hydrocarbon receptor 1 alpha): involved in, IEA
- SLC46A3 (solute carrier family 46 member 3): involved in, IEA

GO term: cellular response to 2,3,7,8-tetrachlorodibenzodioxine
Any process that results in a change in state or activity of a cell (in terms of movement, secretion, enzyme production, gene expression, etc.) as a result of a 2,3,7,8-tetrachlorodibenzodioxine stimulus.
Identifier: GO:1904613
Synonyms: cellular response to dioxin; cellular response to TCDD
Parent terms: is a cellular response to chemical stimulus; is a response to 2,3,7,8-tetrachlorodibenzodioxine
